Transcription factor: Smchd1 (SMC hinge domain containing 1)
Species: Mus musculus
Database: TFLink, small- and large-scale evidence

Targets (75):
- Adgrb3 (adhesion G protein-coupled receptor B3)
- Ak1 (adenylate kinase 1)
- Aldh18a1 (aldehyde dehydrogenase 18 family, member A1)
- Ang (angiogenin, ribonuclease, RNase A family, 5)
- Arhgap31 (Rho GTPase activating protein 31)
- Atn1 (atrophin 1)
- Bad (BCL2-associated agonist of cell death)
- Banp (BTG3 associated nuclear protein)
- Bicdl1 (BICD family like cargo adaptor 1)
- Bzw1 (basic leucine zipper and W2 domains 1)
- Cacng3 (calcium channel, voltage-dependent, gamma subunit 3)
- Ccdc47 (coiled-coil domain containing 47)
- Clint1 (clathrin interactor 1)
- Cnpy2 (canopy FGF signaling regulator 2)
- Cops7a (COP9 signalosome subunit 7A)
- Cpne4 (copine IV)
- Crlf2 (cytokine receptor-like factor 2)
- Ctnna3 (catenin alpha 3)
- Cuedc1 (CUE domain containing 1)
- Dagla (diacylglycerol lipase, alpha)
- Ddx17 (DEAD box helicase 17)
- Ddx42 (DEAD box helicase 42)
- Eif4g2 (eukaryotic translation initiation factor 4, gamma 2)
- Enkur (enkurin, TRPC channel interacting protein)
- Gabarap (gamma-aminobutyric acid receptor associated protein)
- Gas2 (growth arrest specific 2)
- Gin1 (gypsy retrotransposon integrase 1)
- Glra1 (glycine receptor, alpha 1 subunit)
- Gm10941 (predicted gene 10941)
- Gm20715
- Gpr137 (G protein-coupled receptor 137)
- Herc3 (hect domain and RLD 3)
- Hnrnpa2b1 (heterogeneous nuclear ribonucleoprotein A2/B1)
- Hnrnpk (heterogeneous nuclear ribonucleoprotein K)
- Inpp5f (inositol polyphosphate-5-phosphatase F)
- Lamp1 (lysosomal-associated membrane protein 1)
- Letmd1 (LETM1 domain containing 1)
- Luc7l3 (LUC7-like 3 (S. cerevisiae))
- Mapt (microtubule-associated protein tau)
- Mrpl1 (mitochondrial ribosomal protein L1)
- Mynn (myoneurin)
- Nap1l1 (nucleosome assembly protein 1-like 1)
- Nap1l5 (nucleosome assembly protein 1-like 5)
- Nudt3 (nudix hydrolase 3)
- Opn1sw (opsin 1 (cone pigments), short-wave-sensitive (color blindness, tritan))
- Pcdh7 (protocadherin 7)
- Pin1 (peptidyl-prolyl cis/trans isomerase, NIMA-interacting 1)
- Plekhg1 (pleckstrin homology and RhoGEF domain containing G1)
- Pnkd (paroxysmal nonkinesiogenic dyskinesia)
- Pofut2 (protein O-fucosyltransferase 2)
- Polrmt (polymerase (RNA) mitochondrial (DNA directed))
- Ptpn13 (protein tyrosine phosphatase, non-receptor type 13)
- Rc3h2 (ring finger and CCCH-type zinc finger domains 2)
- Rfc5 (replication factor C (activator 1) 5)
- Rnase4 (ribonuclease, RNase A family 4)
- Rnf2 (ring finger protein 2)
- Septin7 (septin 7)
- Sik3 (SIK family kinase 3)
- Slc25a25 (solute carrier family 25 (mitochondrial carrier, phosphate carrier), member 25)
- Slc39a13 (solute carrier family 39 (metal ion transporter), member 13)
- Smchd1 (SMC hinge domain containing 1)
- Stx16 (syntaxin 16)
- Supt16 (SPT16, facilitates chromatin remodeling subunit)
- Supt5 (suppressor of Ty 5, DSIF elongation factor subunit)
- Thnsl1 (threonine synthase-like 1 (bacterial))
- Tia1 (cytotoxic granule-associated RNA binding protein 1)
- Tpgs1 (tubulin polyglutamylase complex subunit 1)
- Ube2g2 (ubiquitin-conjugating enzyme E2G 2)
- Ube2o (ubiquitin-conjugating enzyme E2O)
- Usp30 (ubiquitin specific peptidase 30)
- Vps13b (vacuolar protein sorting 13B)
- Wasf2 (WASP family, member 2)
- Xpo7 (exportin 7)
- Ywhaz (tyrosine 3-monooxygenase/tryptophan 5-monooxygenase activation protein, zeta polypeptide)
- Zscan25 (zinc finger and SCAN domain containing 25)
